# importin-alpha family protein binding

Organism: Bos taurus
Source: Gene Ontology annotations
Aspect: molecular function
Evidence codes: IEA electronic annotation; ISS sequence or structural similarity

Binding to a member of the importin-alpha family.

Genes annotated directly (2):
- DHX9 (DExH-box helicase 9): enables, IEA; ISS
- TPX2 (TPX2 microtubule nucleation factor): enables, ISS

Genes annotated directly: enables, IEA (5):
GOLGA2, CDADC1, KPNB1, EI24, RB1

Identifier: GO:0061676
Parent terms: is a protein binding
